positive regulation of mitochondrial membrane potential
Canis lupus familiaris, Gene Ontology annotations

Any process that activates or increases the frequency, rate or extent of establishment or extent of a mitochondrial membrane potential, the electric potential existing across any mitochondrial membrane arising from charges in the membrane itself and from the charges present in the media on either side of the membrane.

Identifier: GO:0010918
Synonyms: elevation of mitochondrial membrane potential
Parent terms: is a positive regulation of membrane potential; is a regulation of mitochondrial membrane potential
Aspect: biological process
Evidence codes: IEA electronic annotation

Genes annotated directly (3):
- MFN1 (mitofusin 1): involved in, IEA
- MTLN (mitoregulin): involved in, IEA
- VCP (valosin containing protein): involved in, IEA
